# Fatty acyl-CoA biosynthesis

Organism: Homo sapiens
Source: Harmonizome dataset Reactome Pathways 2024
Set type: pathway
Association: protein-pathway associations from curated pathways
Measurement: association by literature curation

Genes (37):
ACSL4 ACSF3 OLAH ACSL1 ELOVL6 CBR4 FASN ELOVL2 ELOVL3 ACSL5 PPT2 HSD17B12 HSD17B3 RPP14 ACSL3 ELOVL7 HACD2 HBG1 HACD3 TECRL MORC2 SLC27A3 ACSBG2 HSD17B8 ACACA
HACD4 SCD TECR HACD1 ELOVL1 ACSL6 SLC27A2 PPT1 ACLY ELOVL4 SCD5 ELOVL5

Link: https://reactome.org/PathwayBrowser/#/R-HSA-75105
